Organism: Gallus gallus
Source: Gene Ontology annotations
Aspect: biological process
Evidence codes: IEA electronic annotation

Genes annotated directly (1):
- ADIPOQ (adiponectin, C1Q and collagen domain containing): involved in, IEA

GO term: negative regulation of cholesterol import
Any process that decreases the rate, frequency or extent of cholesterol import. Cholesterol import is the directed movement of cholesterol into a cell or organelle.
Identifier: GO:0060621
Parent terms: is a negative regulation of cholesterol transport; is a regulation of cholesterol import
Regulates: negatively regulates cholesterol import
